Woolly hair-palmoplantar keratoderma syndrome ORPHA:420686
Homo sapiens, Enrichr library Orphanet Augmented 2021

Set type: genes associated with a disease
Resource: http://www.orphadata.org/

Genes (101):
ADCY6, AMOTL2, ANTXR1, APBB2, ARHGEF17, BCAR1, CAP2, CASKIN2, CAV1, CAVIN1, CCN1, CCN2, CCND1, CHST3, COL12A1, COL16A1, COL1A1, COL4A1, COL4A2, COL5A1, COL5A2, CSPG4, CTTN, DAG1, DDAH1,
DDR2, DENND2B, DOCK6, EGFR, EHD2, ENAH, FAM114A1, FAT1, FBN1, FERMT2, FKBP10, FKBP9, FLNC, FN1, FSTL1, FZD4, GNA11, GNG12, GPR176, GPX8, HDLBP, HSPG2, KANK2, KIF1C, KIRREL1,
LAMB1, LAMB2, LAMC1, LRIG3, MAGI1, MID1, MPDZ, MYO1C, NR2F2, OBSL1, P4HA2, PACSIN3, PARVA, PCGF2, PHLDB1, PLEKHH3, PLOD2, PPFIBP1, PPIC, PTPN14, PTPN21, PTPRG, RAI14, RASSF8, RBFOX2,
RHBDF1, RND3, SCARA3, SERPINH1, SH3D19, SMAD6, SMTN, SNAI2, SPRY4, SRPX, STARD13, SYDE1, TANC1, TBX2, TEAD1, TEAD3, TEAD4, THSD4, TJP1, TLN2, TNS2, TPM1, TTC23, UACA, WWTR1,
YAP1
